Organism: Mycobacterium tuberculosis H37Rv
Source: iModulonDB, dataset modulome
Method: independent component analysis of an RNA expression compendium
Expression variance explained: 1.40%

Member genes:
- Rv0079: hypothetical protein [Translation, ribosomal structure and biogenesis]
- Rv0104: hypothetical protein [Coenzyme transport and metabolism]
- Rv0146: S-adenosylmethionine-dependent methyltransferase [Secondary metabolites biosynthesis, transport, and catabolism]
- mce1R (Rv0165c): transcriptional regulator Mce1R [Transcription]
- fadD5 (Rv0166): fatty-acid--CoA ligase FadD5 [Lipid transport and metabolism]
- yrbE1A (Rv0167): membrane protein [Secondary metabolites biosynthesis, transport, and catabolism]
- yrbE1B (Rv0168): membrane protein [Secondary metabolites biosynthesis, transport, and catabolism]
- pckA (Rv0211): phosphoenolpyruvate carboxykinase [Energy production and conversion]
- Rv0250c: hypothetical protein
- Rv0458: aldehyde dehydrogenase [Energy production and conversion]
- Rv0459: hypothetical protein [Function unknown]
- icl1 (Rv0467): isocitrate lyase [Energy production and conversion]
- fadB2 (Rv0468): 3-hydroxybutyryl-CoA dehydrogenase [Lipid transport and metabolism]
- mkl (Rv0655): ABC transporter ATP-binding protein [Inorganic ion transport and metabolism]
- rpfA (Rv0867c): resuscitation-promoting factor RpfA [Function unknown]
- Rv1057: hypothetical protein [Function unknown]
- Rv1192: hypothetical protein [Function unknown]
- Rv1194c: hypothetical protein [Secondary metabolites biosynthesis, transport, and catabolism]
- fadD11 (Rv1550): fatty-acid--CoA ligase FadD11 [Lipid transport and metabolism]
- frdA (Rv1552): fumarate reductase flavoprotein subunit [Energy production and conversion]
- frdB (Rv1553): fumarate reductase iron-sulfur subunit [Energy production and conversion]
- Rv1592c: hypothetical protein [Function unknown]
- Rv1778c: hypothetical protein
- Rv1779c: integral membrane protein [Function unknown]
- RV1984a: hypothetical protein [Function unknown]
- ahpC (Rv2428): alkyl hydroperoxide reductase subunit AhpC [Post-translational modification, protein turnover,and chaperones]
- ahpD (Rv2429): alkyl hydroperoxide reductase AphD [Post-translational modification, protein turnover,and chaperones]
- rpfE (Rv2450c): resuscitation-promoting factor RpfE [Cell wall/membrane/envelope biogenesis]
- lipQ (Rv2485c): carboxylesterase LipQ [Lipid transport and metabolism]
- ldtB (Rv2518c): L,D-transpeptidase LdtB [Function unknown]
- Rv2640c: ArsR family transcriptional regulator [Transcription]
- Rv2729c: integral membrane protein [Amino acid transport and metabolism]
- Rv3484: hypothetical protein [Transcription]

iModulon: Fumarate Reductase iModulon
Function: iModulon enriched with the Fumarate Reductase Gene Ontology term
Category: Central Carbon
Overlap with the known regulon: precision 50%, recall 50%
